Organism: Homo sapiens
Source: Probes & Drugs

Targets (17):
- ALDH1A1 (aldehyde dehydrogenase 1 family member A1): biochemical pActivity 5.55
- XBP1 (X-box binding protein 1): biochemical pActivity 5.35
- RORC (RAR related orphan receptor C): biochemical pActivity 4.9
- NPSR1 (neuropeptide S receptor 1): biochemical pActivity 5.0
- DNAB: biochemical pActivity 5.79
- HPGD (15-hydroxyprostaglandin dehydrogenase): biochemical pActivity 5.6
- TP53 (tumor protein p53): biochemical pActivity 4.6
- FTL (ferritin light chain): biochemical pActivity 4.6
- TGR: biochemical pActivity 6.05
- HSD17B10 (hydroxysteroid 17-beta dehydrogenase 10): biochemical pActivity 6.1
- RAD51 (RAD51 recombinase): biochemical pActivity 5.33
- MAPT (microtubule associated protein tau): biochemical pActivity 5.8
- AMPC: biochemical pActivity 6.84
- LEF: biochemical pActivity 4.5
- REP: biochemical pActivity 5.38
- HTT (huntingtin): biochemical pActivity 4.7
- GLA (galactosidase alpha): biochemical pActivity 6.5

Compound: ML025
